ARGFX (arginine-fifty homeobox)
Homo sapiens, ChEA3 tissue library, hematopoietic

Content: genes co-expressed with the factor in samples of this tissue

Co-expressed genes (300):
LRIT2, RP11-14I17.1, KCNH7, SSTR2, NUBPL, PHB1P17, PGAM1P7, SHISAL2A, RP11-204M4.1, KIR3DX1, LRIG1, TNFRSF9, NOS1, RP11-89A16.1, HAMP, TBC1D32, KIF6, SLC22A25, ADAMTS4, PCMTD1P3, AC009967.3, PIWIL2, P2RX3, GPR157, PRSS58,
ZNF383, ARMCX4, CCDC30, COX6B2, ERICH6, RP11-718L23.1, DUX4L26, TEX9, TMPRSS4, GTF2IRD2B, G6PC1, MOBP, SOS1, ARL5C, HMGB1P39, CTD-2200P10.1, ARHGAP28, IGHVII-30-43, CLUHP4, DRC8, CARM1LP, ZNF471, OPN1MW, HSPA8P11, PDLIM3,
NNAT, OLA1P3, NPAS3, RPL13AP, ZNF519, BCAS4, RP11-286N22.8, GRIK2, MRPS17P1, DISP2, ZNF571, UBTFL7, LIMS3, CTB-159G17.3, ZNF382, PRR27, USHBP1, RP11-510M2.8, TLCD2, ELOC, GHR, ZNF843, CHAF1B, ABHD11, TUBB4BP5,
DPY19L4, PLEKHD1, CYP3A5, HMCN2, PPP2R2B, SLC1A2, CHST6, NOPCHAP1, SCN3B, PIGR, PRKN, CCDC190, CC2D2A, SCRG1, NR1I3, PDE4C, WHAMMP3, PLPP2, RP11-290L7.5, DNAJC18, ZNF713, MEIOC, ZNF556, PDE6A, ZNF554,
MYOM3, KLB, KCNH6, CA5A, STK31, CSPG4P12, RP11-382D8.5, SLC36A2, MTND5P6, NUGGC, MGAT4C, CRTAM, CA6, RP11-111M22.2, CTD-2526L21.3, KCNV1, ZBTB8B, OR5G5P, AL049794.1, NALCN, COLEC12, ZFP42, ADGRD1, WDR55, DRAXIN,
RPAP2, C2orf81, EFCAB5, RP11-533K9.3, CTD-2547L16.3, ZNF969P, THSD4, KCNJ5, MYORG, DACT3, A2ML1, SH2D3A, SULT2A1, TSPAN19, GALNT16, GFOD2, RP11-457M11.6, FLJ42102, FBXO48, RNF207, ARHGAP8, HES2, FAM228B, ZNF483, PRR19,
PROSER3, TMEM145, AMN1, ADRB3, GTF2IRD2, CUBN, MPLKIP, AC016694.2, VKORC1L1, RP13-488H8.1, RP1-34L19.1, FBXO27, PHC1, P3H4, AP002962.1, LTO1, RGSL1, ATPSCKMT, RP3-422G23.3, RP11-374M1.9, PIGHP1, MRPS5, AKR1B15, CUBNP3, DDX25,
PHYHD1, ZNF227, SOX13, GYG2P1, C6orf132, FITM2, MTND4P3, EGFL8, TPH2, DNAJC22, DENND2A, C1QTNF9, IFT22, FLT3LG, SLC24A2, RP11-339A11.3, RP11-583F24.7, ZNF292, MARK3P1, RDH16, KB-1980E6.2, C2orf80, SLC52A1, AC073065.3, AC016712.1,
TFAP4, OPA3, ST8SIA1, RP13-526J3.1, SLC14A2, RP11-383F6.1, AC110926.4, TRIM38, C4orf36, SYTL2, CCDC13, RP3-378P9.1, CNDP1, MRPS5P4, RBMY2AP, RP11-638D14.1, C2orf92, HSPD1P21, ZNF793, AP000889.1, RP11-536C10.3, WNT9B, RP11-468N14.5, DNAJC19P3, NIT1,
RBMY2CP, RBMY2DP, IMMP1LP2, FBXO15, RPS4XP16, ZNF716, HUNK, EYA2, AC005626.3, RP5-878I13.2, PXMP4, ADAMTSL3, FAM227A, AAMDC, ERBB2, PDP2, RP11-79J24.1, ITK, CTD-2218K11.3, TOMM22P2, SLC51A, CYP2B6, DRC3, OR52S1P, CIMIP5,
SYT12, LRRC74BNL, PGA3, LASP1NB, SVOP, OFD1P13Y, PMP2, KIAA1328, GEMIN6, RP11-332E19.1, RP11-52M17.1, OR10S1, USP9YP3, NOX4, KRTAP3-2, ZNF277, B4GALNT2, C1QL3, IQCC, RP11-521F1.1, YWHAQP5, MTCO3P1, CDRT15P5, OR5M7P, C1QTNF6,
F2RL2, RIMKLA, FCSK, PCDHA4, HAP1, GALR1, TNFRSF19, OR2A25, PNLIPRP1, STMND1, INGX, RP11-64C12.7, HYAL4, RPS20P31, CPAMD8, DSG3, TIPE1, MINAR2, TRIM4, POU5F1P2, ZNF429, ESYT3, SLC25A51P1, KRTAP20-4, TRHDE
